Adipocyte (id:35)
Homo sapiens, Enrichr library HuBMAP ASCT plus B augmented w RNAseq Coexpression

Set type: marker genes of a cell type
Resource: https://hubmapconsortium.github.io/ccf-asct-reporter/

Genes (100):
PTPN21, CAD, GCSH, RHBDF1, BOK, TBC1D16, NLGN2, PACSIN3, PC, RAB23, PLXNA1, CKAP5, SCARB1, NFE2L1, LEP, MAGI1, DAB2IP, NR2F6, PLIN1, ANKRD13B, PLEKHH3, TCAF1, FAT1, ZC3H7B, CASKIN2,
DLG5, GLIS2, SCD, CLUH, ZFYVE9, LRP5, TNPO2, MMP15, BCAR1, PNPLA3, MTA1, THRSP, CNOT12, PTPN11, LSS, RAC3, SREBF1, ALDH4A1, SLC25A10, FASN, PRKDC, ITGA7, KIF7, KCTD3, DVL1,
SCRIB, TLN2, ZNF512B, PCYOX1, ZNRF3, JADE3, GPAM, B4GALT2, MTHFD1, POLR1A, ARHGEF17, FZD4, YWHAG, FKBP10, LRP6, RAD23B, UBFD1, GYG2, PTPRF, DHCR24, MYH10, GPT2, TEAD1, ZNF629, GPC1,
LVRN, EIF4G1, ARHGAP35, HSPA12A, HDLBP, CDON, PTPRU, PLXNB1, ABL1, VKORC1L1, AKAP1, GNA11, ACACA, MEX3D, SIX5, SIK2, GCN1, ASPNAT, MTOR, RTKN, URB1, RBFOX2, MEGF8, CEP170B, DAG1
